Organism: Homo sapiens
Source: Harmonizome dataset DisGeNET Gene-Disease Associations
Set type: disease
Association: gene-disease associations curated from genetic association studies
Measurement: genetic association by data aggregation from genome-wide association and other genetic association studies

Genes (11):
CLCN2, IDUA, INSR, KCNQ2, KCNQ3, KCNT1, PLCB1, SCN1A, SCN2A, SCN8A, SLC25A22

Gene list: Migrating Partial Seizures In Infancy
Link: https://www.disgenet.org/browser/0/1/0/C3494976
